# PD180066

Organism: Homo sapiens
Source: Probes & Drugs

Targets (10):
- CHRNA1 (cholinergic receptor nicotinic alpha 1 subunit): cellular pActivity 7.28
- CHRNA3 (cholinergic receptor nicotinic alpha 3 subunit): cellular pActivity 7.96
- CHRNA4 (cholinergic receptor nicotinic alpha 4 subunit): cellular pActivity 7.25
- CHRNB1 (cholinergic receptor nicotinic beta 1 subunit): cellular pActivity 7.28
- CHRNB2 (cholinergic receptor nicotinic beta 2 subunit): cellular pActivity 7.25
- CHRNB4 (cholinergic receptor nicotinic beta 4 subunit): cellular pActivity 7.96
- CHRND (cholinergic receptor nicotinic delta subunit): cellular pActivity 7.28
- CHRNG (cholinergic receptor nicotinic gamma subunit): cellular pActivity 7.28
- SLC6A2 (solute carrier family 6 member 2): cellular pActivity 6.24
- SLC6A3 (solute carrier family 6 member 3): cellular pActivity 6.38
